Organism: Homo sapiens
Source: Enrichr library Rummagene signatures
Set type: gene sets mined from supplementary tables of open-access papers
Resource: https://rummagene.com/

Labelled down (64):
GATAD2B, GSTP1, MAFF, NUAK2, TRRAP, HES1, TTLL4, NOTCH2, ZBTB21, ANKRD17, THBS1, MED26, TGIF2, KLHL21, RPL23A, MLLT6, NFKB1, BIRC2, EGR1, CCND1, PIM3, TMEM45B, BIN3, PINX1, CDKN1A,
UST, SLC43A2, CCN2, INPP5A, USP36, WWC1, FUT4, KRT7, ZC3H12A, ACOXL, NAP1L1, NIBAN1, PFAS, WDR74, KDM6B, INSR, BCL7A, CXCL16, ZNF664, DDX31, RHOV, HMGB2, ZNF3, POLR2A, SMG6,
DNER, GADD45B, CAMTA1, NRARP, KCTD1, WDR4, CDC37, PTHLH, LAMC2, TACC2, RUNX1, BRD2, EIF1, MCOLN2

Gene set: PMC10319845-mmc4.xlsx-vs H3K27me3-EZH2 NFKB siEZH2 Down
Study: PMC10319845
